Urinary tract infection
Homo sapiens, Enrichr library PheWeb 2019

Set type: genes mapped to variants associated with a trait
Resource: http://pheweb.sph.umich.edu/

Genes (25):
ACTL7B, ADAMTS5, ANO4, CDK5RAP1, CDK8, CTD-2215E18.1, ELOVL4, FIP1L1, FRRS1L, GRAMD4, HSD17B4, ID2, INPP4B, IQSEC1, NPAP1, RP11-487E13.1, SCGB2B2, SLC40A1, SLC6A19, SNX13, SOX1, TBL1X, WDR75, ZBTB16, ZNF181
